# TG(24:1(15Z)/22:5(4Z,7Z,10Z,13Z,16Z)/18:3(6Z,9Z,12Z))

Organism: Homo sapiens
Source: Harmonizome dataset HMDB Metabolites of Enzymes
Set type: metabolite
Association: protein-metabolite associations by manual literature curation
Measurement: association by literature curation

Genes (34):
APOC3 LIPA PNPLA4 LPL MOGAT2 DGAT1 PNLIP CPT1A LIPC MOGAT3 PNLIPRP1 DGAT2 APOA1 MOGAT1 CEL APOA5 APOB PNLIPRP2 LIPG CES1 CETP PNPLA3 SLC27A1 MTTP P4HB
CPT2 CD36 LIPF LIPE APOA4 APOE CPT1B MGLL PLB1

Link: http://www.hmdb.ca/metabolites/HMDB52271
